Gene list: RPO21
Species: Saccharomyces cerevisiae
Database: YeastEnrichr library PPI Hubs BioGRID 2018
Set type: interaction partners of the named gene

Genes (222):
ROX3, SGV1, RPB10, SPC110, CTR9, CDC28, POP2, CDC45, PUF2, NRD1, GLC7, CDC36, NPL3, BRE1, ESP1, DHH1, GTR1, PCF11, ASK10, RPB11, GCN4, PAF1, SSA1, TFC4, RTR1,
SUA7, UBP8, ADA2, BUR2, RPB3, RRD1, HOS2, NAB3, MED6, RPB8, RPB4, UBP10, MED8, STH1, TFC7, PUF3, HMT1, SAM50, CUZ1, TAF14, CET1, THP1, RAD14, CDC15, RPO21,
MED2, SSL1, SWT1, HOT1, TPK2, ISW1, IKI3, HPR1, SET1, HHT1, SPT4, GCN5, NPA3, TFG1, TOM1, SPO14, BCY1, clpB, PTA1, UBC, GAL11, KIN28, CDC73, RCO1, TMA46,
RPB7, RPN11, TFA1, STO1, IKI1, SPN1, TRA1, PRP40, SPT5, SRO9, UBQ1, RRP6, ESS1, SHE2, DSN1, RNQ1, HRK1, RPC82, SUS1, DEF1, TFB4, KTI12, HSP82, RPB2, ABD1,
ARP5, SPT6, RGD1, MOT1, HEK2, SRB4, PMP1, HHT2, UBP2, SSD1, GAL4, YMR1, NFI1, TAF9, RPT6, NAB2, RTP1, MVP1, RSC4, SCP160, RSP5, RPO26, RAD2, YTA7, HOG1,
TAF10, RPT5, SSU72, SBP1, BYE1, SPT16, RPB5, RFT1, TAF1, FCP1, RVB1, MED7, RPC10, TMA108, TAF5, SRB2, SET2, URN1, CDH1, TIF4631, SRB6, RNA14, SYF1, RPB9, SEH1,
HHF1, PAT1, MEX67, CDC14, NEDD4, MOT2, LEO1, CSE4, SRB5, MMS22, EAF1, CKB2, ELC1, SPT15, IWR1, SHG1, STP1, NAF1, UFO1, NOT5, SLT2, PRE1, YNL108C, UBC5, CEG1,
RFA1, ASR1, CKA1, RTF1, SEN1, SIT4, TPK1, CFT1, UBP3, SPT8, HRR25, MES1, HSP104, RGR1, RAD23, VTS1, DST1, CSE2, INO80, BUD27, BRE2, TOA2, RTT103, DSK2, SSB2,
AIM4, CCR4, BRE5, TFA2, RVB2, HHF2, SSN3, MED4, SUC1, WHI3, TLG2, CCT6, CTK1, VPS75, YCK1, CFT2, CDC48, ELP2, RAD6, RNA15, TFG2, VAM6
